GO term: riboflavin reductase (NADPH) activity
Species: Schizosaccharomyces pombe
Database: Gene Ontology annotations
Description: Catalysis of the reaction: reduced riboflavin + NADP+ = riboflavin + NADPH + 2 H+.
Identifier: GO:0042602
Synonyms: NADPH-riboflavin oxidoreductase activity
Parent terms: is a riboflavin reductase [NAD(P)H] activity
Aspect: molecular function
Evidence codes: IBA biological aspect of ancestor

Genes annotated directly (1):
- aro2 (chorismate synthase): enables, IBA
